Organism: Homo sapiens
Source: Harmonizome dataset GeneSigDB Published Gene Signatures
Set type: PubMedID
Association: gene-PubMedID associations by PubMedID of publication reporting gene signature
Measurement: association by data aggregation

Genes (844):
A2M, AADAC, AARS1, ABCC2, ABCC3, ABHD4, ABL1, ABR, ACIN1, ACLY, ACOX1, ACP5, ACSL3, ACTA2, ACTN1, ACTN3, ACTR1A, ACTR6, ADAMTS1, ADAMTS7, ADCY3, ADORA1, AFDN, AFF4, AFP,
AGAP3, AGT, AGXT, AHCTF1, AK3, AKR1C1, AKR1C3, AKT1, ALDH4A1, ALDH5A1, ALDH9A1, ALDOA, ANAPC7, ANKRD12, ANKRD17, ANKRD6, ANKS1A, ANP32E, ANTXR1, ANXA1, ANXA10, ANXA11, ANXA4, ANXA5, AOC3,
AP1G1, APBB1IP, APEX1, APLP2, APOA1, APOB, APOC2, APOH, APOM, APP, ARF6, ARFGEF1, ARFGEF2, ARHGAP21, ARHGAP35, ARHGAP5, ARHGAP8, ARHGEF1, ARHGEF7, ARID4A, ARIH2, ARNT, ARPC4, ARPP21, ASAH1,
ASAP1, ASGR2, ASS1, ASXL2, ATP11A, ATP11B, ATP1B1, ATP1B4, ATP2B4, ATP5F1E, ATP5MC3, ATP5ME, ATP5PF, ATP6V1B2, ATP6V1C2, ATR, AURKB, AUTS2, B2M, BBS4, BCL11B, BDH2, BGN, BIRC2, BIRC3,
BMP4, BNIP2, BRCA1, BTF3L4, BTN3A1, C1RL, C3AR1, C5orf58, CABP5, CACNA1I, CAMK2N1, CANX, CAPZA1, CAPZB, CASP9, CASR, CBX3, CBX5, CCNA2, CCS, CCT8, CD14, CD164, CD2AP, CD34,
CD36, CD47, CD79B, CD99L2, CDC42, CDC6, CDH1, CDK12, CDK6, CEACAM5, CEBPZ, CELF3, CEP43, CERS2, CERT1, CETN2, CFDP1, CFLAR, CFP, CHL1, CHML, CHRFAM7A, CLDN7, CLEC2B, CNGB1,
CNN2, CNPY2, COL1A2, COL4A2, COL4A6, COPA, COQ8A, COQ8B, CORO1C, CORO2B, COX7A2L, CPB2, CPSF2, CREB3L2, CRTC3, CRYAA, CRYZL1, CS, CSK, CSNK1D, CSNK1G1, CST3, CTDP1, CTDSP2, CTNNA1,
CTNNB1, CTNNBIP1, CTSA, CUL1, CUL4A, CUL5, CXCL10, CYB561D2, CYBRD1, CYGB, CYP19A1, CYP2R1, DEAF1, DECR1, DGCR2, DHTKD1, DHX8, DKK3, DLGAP2, DNAJB6, DNHD1, DPM1, DROSHA, DSC2, DSCR4,
DSP, DVL3, DYNLL1, DZIP3, EEA1, EEF1D, EEF1E1, EFEMP1, EFNB3, EGLN1, EGR3, EIF1AY, EIF2B1, EIF3G, ELAC1, ELF3, EML4, ENG, ENOPH1, ENPP1, ENSA, EPB41L2, EPS8L2, EPS8L3, ERCC1,
ERO1A, EWSR1, F10, F5, FAM3A, FARSA, FASN, FDFT1, FEZ2, FGA, FGL1, FHL1, FN1, FOSL2, FOXD3, FTCD, FXYD1, FYRD1, G3BP2, GAB1, GAN, GART, GAS2, GATA3, GATA6,
GDF15, GEMIN4, GFI1, GFPT1, GGH, GLO1, GLRX, GLUD1, GMFB, GNAI1, GNAL, GNB2, GNG10, GOLGA2, GOLM1, GOSR1, GPC3, GPC6, GPD2, GPR137B, GPR55, GPX2, GRHL1, GRPEL2, GSK3B,
GSPT2, GTF2E2, GUCY1A2, GUK1, H1-0, H2AC6, HAAO, HADHA, HAPLN1, HCFC1, HDAC1, HDAC2, HDHD5, HERC3, HERPUD1, HEXB, HFE, HINT2, HIRA, HIRIP3, HLA-DMA, HLA-DPB1, HLA-DQA1, HLA-DQB1, HMGB2,
HMGCS1, HMGN2, HNRNPA2B1, HNRNPC, HNRNPDL, HNRNPH1, HNRNPH3, HNRNPU, HOXB7, HPGD, HPS4, HSP90B1, HSPA1L, HSPA8, HYAL1, HYAL2, ID3, ID4, IDH2, IFI6, IFNAR1, IFNGR1, IGF2, IGF2R, IGFBP1,
IGFBP3, IKBKE, IKZF4, IL15RA, IL22RA1, IL32, ILF3, INPP4A, INPP5E, INSIG1, IQGAP1, IREB2, IRF9, ISCA1, ITGA2, ITIH2, ITIH3, ITPR1, ITPR3, KANK1, KBTBD6, KCNJ10, KCNMB3, KCTD10, KCTD4,
KDELR2, KHSRP, KIF11, KLK11, KLK13, KLRB1, KLRK1, KPNA3, KPNA6, KPNB1, KRT1, KRT18, KRT7, KRT74, KRT8, KRTAP13-2, KYAT3, KYNU, LANCL1, LBR, LDHA, LEPR, LETM1, LGALS13, LIFR,
LIMS1, LIPI, LITAF, LMAN1, LMO4, LPAR1, LRPPRC, LRRC8A, LSM5, LST1, LTA4H, LYRM2, M6PR, MAFG, MAN1A1, MAN2B2, MANBAL, MAOA, MAP1A, MAP3K3, MAPK14, MARCHF7, MAT2B, MATN2, MBNL2,
MBNL3, MCAM, MCF2, MDM2, MDM4, ME3, MED13, MEOX1, METTL1, MGP, MGST1, MID1, MKNK1, MKRN2, MLF1, MLLT6, MLXIP, MLXIPL, MMP2, MMUT, MOSPD1, MPHOSPH8, MPP7, MRC2, MRPS25,
MRPS6, MT1B, MT1F, MT1G, MT1M, MTA1, MTF2, MTHFD1L, MTIF3, MTPN, MTUS1, MUC5B, MX1, MYB, MYC, MYCNOS, MYH8, MYL12B, MYLIP, MYLK, MYO10, NAV1, NBPF14, NCF4, NCR3,
NDUFA2, NDUFAF1, NDUFS1, NEDD4L, NEU1, NFATC4, NFIL3, NFKBIA, NHERF1, NKG7, NKX3-1, NMI, NONO, NOS2, NRCAM, NRXN3, NUCB2, NUCLEOLIN, NUDT4, NUP153, OAZ1, OCA2, OGN, OMG, OR2B6,
OR51E2, OSBPL8, OSGEP, OSTF1, OVGP1, P4HA1, PA2G4, PABPC4, PABPC5, PAFAH1B2, PAIP1, PAK2, PAK4, PAPOLA, PAQR3, PARD3B, PARD6B, PBX1, PCBP1, PCBP2, PCDH7, PCGF5, PCOLCE, PCSK5, PCYOX1,
PDCD5, PDE4B, PDE4C, PDE9A, PDIA4, PDLIM5, PDPN, PEA15, PELO, PES1, PEX11A, PEX2, PF4, PFKP, PFN1, PHB1, PHF3, PHF7, PHKA1, PHKG2, PHLPP1, PIAS1, PICALM, PIGF, PIGK,
PIGM, PIPOX, PITPNB, PKP1, PLA2G1B, PLA2R1, PLAC1, PLCG1, PLEKHA2, PLEKHF1, PLIN2, PLK2, PODXL, POFUT4, POLE3, POLR2E, POM121, POPDC3, POSTN, PPA1, PPIF, PPIG, PPM1A, PPM1D, PPP1CC,
PPP1R11, PPP1R12A, PPP1R12B, PPP2CA, PPP2R3A, PPP2R5A, PRKAA1, PRKAR1A, PRKX, PRMT2, PRMT7, PRPF31, PRPF40A, PRPS2, PRUNE1, PSMA7, PSMB2, PSMB6, PSMB7, PSMC4, PSMD11, PSMD12, PSME2, PSPH, PTGS1,
PTPN2, PTPRCAP, PTPRN, PUF60, PUM1, PWP1, PXK, QKI, RAB18, RAB1A, RAB2A, RAB31, RAB37, RAB6A, RAD1, RAF1, RALB, RALY, RANBP17, RAP1A, RAP1B, RAPGEF5, RARG, RBBP6, RBFOX2,
RBM17, RBM27, RBP1, RBPMS, RCC2, RCN1, RCN2, RCOR1, RDH11, REG1A, RELA, REV1, RGS10, RHOA, RHOB, RHPN2, RNF13, RPA2, RPL10, RPL11, RPL19, RPL23, RPL27A, RPL28, RPL29,
RPL31, RPL5, RPN1, RPS14, RPS24, RPS6, RPS6KA3, RSF1, RTN3, SAP18, SAT1, SBNO1, SCAMP1, SCAMP2, SCARB2, SCD, SCFD1, SCN8A, SCYL3, SEC22C, SELENON, SELENOW, SEMA3C, SENP8, SERP1,
SERPINA1, SERPINA5, SERPINA6, SERPINE1, SERPING1, SESN1, SESN3, SGCB, SH3GLB1, SHC1, SHMT1, SIAH1, SIPA1, SIRT4, SLC10A1, SLC12A8, SLC13A4, SLC23A2, SLC25A5, SLC27A3, SLC27A5, SLC35D2, SLC38A1, SLC43A1, SLC6A2,
SLC71A1, SLC8B1, SLCO2A1, SLMAP, SMARCD3, SMARCE1, SMC5, SMG1, SNAP29, SNAP91, SNAPC5, SNCG, SNRK, SNRPA1, SNTB1, SNX1, SPAST, SPINT2, SPRYD4, SPTA1, SRGN, SRP54, SRP68, SRPRA, SRR,
SRSF1, SRSF11, SSBP2, SSPN, SSR1, STAT1, STAT4, STEAP1, STK16, STK24, STRADA, STX11, STX17, STX5, SUB1, SUMF1, SURF2, SURF4, SYNCRIP, SYNJ2, TACC1, TAF15, TAF6L, TAF9, TARDBP,
TBC1D4, TBL1X, TCEA2, TCERG1, TCF12, TCF7L2, TDP1, TGFBI, TGFBR2, THAP12, THBD, THBS2, THRAP3, TIA1, TIAM1, TK2, TLE2, TLE4, TM4SF1, TM4SF5, TM9SF4, TMCO6, TMEM185A, TMSB4X, TNFRSF10B,
TNFSF13, TOMM20, TP53BP1, TPD52L2, TPR, TPTE, TRAK2, TRIM24, TRIM27, TRIP12, TRO, TSPYL4, TTC1, TTLL4, TUBA3D, TUBG2, TULP4, TYK2, TYROBP, UBA2, UBE2A, UBE2B, UBE2C, UBE2D3, UBE2E1,
UBE2E2, UBE2I, UBE2J1, UBE2T, UBE3A, UBFD1, UBQLN1, UCHL3, UGCG, UHMK1, USP14, USP16, USP3, USP30, USP7, USP9X, VAT1, VIM, VPS11, VPS26A, VRK1, WAC, WBP2, WNK1, WNK3,
WTAP, WWTR1, XIAP, XPR1, YES1, YME1L1, YWHAE, YWHAZ, ZBED5, ZBTB20, ZC3H14, ZC3H6, ZC3HAV1, ZCCHC10, ZCCHC17, ZDHHC18, ZDHHC21, ZFAND3, ZFPM2, ZFYVE19, ZMYND11, ZMYND8, ZNF124, ZNF155, ZNF177,
ZNF189, ZNF20, ZNF207, ZNF30, ZNF33A, ZNF345, ZNF451, ZNF496, ZNF528, ZNF532, ZNF564, ZNF589, ZNF594, ZNF616, ZNF845, ZSCAN9, ZWINT, ZZEF1, ZZZ3

Gene list: 17177833-SuppTable1
Study: PMID:17177833
Link: http://genesigdb.org/genesigdb/signaturedetail.jsp?signatureId=17177833-SuppTable1
